Organism: Homo sapiens
Source: Gene Ontology annotations
Aspect: molecular function
Evidence codes: EXP inferred from experiment; IDA direct assay; IEA electronic annotation

Genes annotated directly (2):
- OSGEP (O-sialoglycoprotein endopeptidase): enables, IDA (part of tRNA modification; occurs in cytoplasm; has input tRNA(Thr)) PMID:28805828; IEA
- OSGEPL1 (O-sialoglycoprotein endopeptidase like 1): enables, EXP PMID:29760464; IDA PMID:29760464; IDA PMID:32047918; IEA

Complexes and other annotated entities (1):
- KEOPS tRNA N6-adenosine threonylcarbamoyltransferase complex: enables, IDA PMID:27903914

GO term: tRNA N(6)-L-threonylcarbamoyladenine synthase activity
Catalysis of the reaction: L-threonylcarbamoyladenylate + adenine(37) in tRNA = AMP + N(6)-L-threonylcarbamoyladenine(37) in tRNA.
Identifier: GO:0061711
Synonyms: N(6)-L-threonylcarbamoyladenine synthase activity; t6A synthase activity
Parent terms: is a acyltransferase activity, transferring groups other than amino-acyl groups; is a catalytic activity, acting on a tRNA
